portal hypertension
Danio rerio, Alliance of Genome Resources disease annotations

Abnormal increase of resistance to blood flow within the hepatic PORTAL SYSTEM, frequently seen in LIVER CIRRHOSIS and conditions with obstruction of the PORTAL VEIN.

Identifier: DOID:10762
Synonyms: Cruveilhier Baumgarten Syndrome; NCPH
Parent terms: is a hepatic vascular disease
Evidence codes: IEA electronic annotation

Associated genes (59):
- si:dkey-63b1.1 (si:dkey-63b1.1): implicated via orthology, IEA based on Bdkrb2 (Rno)
- alox5b.2 (arachidonate 5-lipoxygenase b, tandem duplicate 2): implicated via orthology, IEA based on Alox5 (Rno)
- pik3r1 (phosphoinositide-3-kinase, regulatory subunit 1 (alpha)): implicated via orthology, IEA based on Pik3r1 (Rno)
- alox5b.3 (arachidonate 5-lipoxygenase b, tandem duplicate 3): implicated via orthology, IEA based on Alox5 (Rno)
- jak2b (Janus kinase 2b): implicated via orthology, IEA based on JAK2 (Hsa), Jak2 (Rno)
- ren (renin): implicated via orthology, IEA based on REN (Hsa)
- ptenb (phosphatase and tensin homolog B): implicated via orthology, IEA based on Pten (Rno)
- serpinf1 (serpin peptidase inhibitor, clade F (alpha-2 antiplasmin, pigment epithelium derived factor), member 1): marker via orthology, IEA based on Serpinf1 (Rno)
- arrb2b (arrestin, beta 2b): marker via orthology, IEA based on ARRB2 (Hsa), Arrb2 (Rno)
- angpt2a (angiopoietin 2a): implicated via orthology, IEA based on Angpt2 (Rno)
- mtor (mechanistic target of rapamycin kinase): implicated via orthology, IEA based on Mtor (Rno)
- dusp1 (dual specificity phosphatase 1): marker via orthology, IEA based on Dusp1 (Rno)
- ptena (phosphatase and tensin homolog A): implicated via orthology, IEA based on Pten (Rno)
- ccl38.1 (chemokine (C-C motif) ligand 38, duplicate 1): marker via orthology, IEA based on CCL2 (Hsa)
- nr1h4 (nuclear receptor subfamily 1, group H, member 4): implicated via orthology, IEA based on Nr1h4 (Rno)
- cpeb1b (cytoplasmic polyadenylation element binding protein 1b): marker via orthology, IEA based on Cpeb1 (Rno)
- cpeb4b (cytoplasmic polyadenylation element binding protein 4b): marker via orthology, IEA based on CPEB4 (Hsa)
- nos1 (nitric oxide synthase 1 (neuronal)): implicated via orthology, IEA based on Nos1 (Rno)
- prkcda (protein kinase C, delta a): marker via orthology, IEA based on PRKCD (Hsa)
- ednrba (endothelin receptor type Ba): implicated via orthology, IEA based on Ednrb (Rno)
- bdkrb2 (bradykinin receptor B2): implicated via orthology, IEA based on Bdkrb2 (Rno)
- ptgs2b (prostaglandin-endoperoxide synthase 2b): implicated via orthology, IEA based on Ptgs2 (Rno)
- cpeb1a (cytoplasmic polyadenylation element binding protein 1a): marker via orthology, IEA based on Cpeb1 (Rno)
- ccl38.6 (chemokine (C-C motif) ligand 38, duplicate 6): marker via orthology, IEA based on CCL2 (Hsa)
- timp2b (TIMP metallopeptidase inhibitor 2b): implicated via orthology, IEA based on Timp2 (Rno)
- dbh (dopamine beta-hydroxylase (dopamine beta-monooxygenase)): marker via orthology, IEA based on Dbh (Rno)
- timp2a (TIMP metallopeptidase inhibitor 2a): implicated via orthology, IEA based on Timp2 (Rno)
- edn1 (endothelin 1): implicated via orthology, IEA based on Edn1 (Rno)
- avp (arginine vasopressin): implicated via orthology, IEA based on Avp (Rno)
- vegfaa (vascular endothelial growth factor Aa): marker via orthology, IEA based on Vegfa (Rno)
- mapk1 (mitogen-activated protein kinase 1): implicated via orthology, IEA based on Mapk1 (Rno)
- dguok (deoxyguanosine kinase): implicated via orthology, IEA based on DGUOK (Hsa)
- prkcdb (protein kinase C, delta b): marker via orthology, IEA based on PRKCD (Hsa)
- vash1 (vasohibin 1): implicated via orthology, IEA based on VASH1 (Hsa)
- arrb2a (arrestin, beta 2a): marker via orthology, IEA based on ARRB2 (Hsa)
- hmox1a (heme oxygenase 1a): implicated via orthology, IEA based on Hmox1 (Rno)
- jak2a (Janus kinase 2a): implicated via orthology, IEA based on JAK2 (Hsa), Jak2 (Rno)
- ddc (dopa decarboxylase): marker via orthology, IEA based on Ddc (Rno)
- fgfr2 (fibroblast growth factor receptor 2): marker via orthology, IEA based on Fgfr2 (Rno)
- hsp90aa1.1 (heat shock protein 90 alpha family class A member 1, tandem duplicate 1): marker via orthology, IEA based on Hsp90aa1 (Rno)
- avpr1ab (arginine vasopressin receptor 1Ab): marker via orthology, IEA based on AVPR1A (Hsa)
- ednraa (endothelin receptor type Aa): implicated via orthology, IEA based on Ednra (Rno)
- zgc:172090 (zgc:172090): implicated via orthology, IEA based on GIMAP5 (Hsa)
- ptgs2a (prostaglandin-endoperoxide synthase 2a): implicated via orthology, IEA based on Ptgs2 (Rno)
- prl2 (prolactin 2): implicated via orthology, IEA based on Prl (Rno)
- alox5b.1 (arachidonate 5-lipoxygenase b, tandem duplicate 1): implicated via orthology, IEA based on Alox5 (Rno)
- vegfab (vascular endothelial growth factor Ab): marker via orthology, IEA based on Vegfa (Rno)
- avpr1aa (arginine vasopressin receptor 1Aa): marker via orthology, IEA based on AVPR1A (Hsa)
- tnfa (tumor necrosis factor a (TNF superfamily, member 2)): marker via orthology, IEA based on Tnf (Rno)
- hsp90aa1.2 (heat shock protein 90 alpha family class A member 1, tandem duplicate 2): marker via orthology, IEA based on Hsp90aa1 (Rno)
- oxt (oxytocin): implicated via orthology, IEA based on Avp (Rno)
- cpeb4a (cytoplasmic polyadenylation element binding protein 4a): marker via orthology, IEA based on CPEB4 (Hsa)
- th (tyrosine hydroxylase): marker via orthology, IEA based on Th (Rno)
- tmem67 (transmembrane protein 67): implicated via orthology, IEA based on TMEM67 (Hsa)
- il1b (interleukin 1, beta): marker via orthology, IEA based on Il1b (Rno)
- ednrab (endothelin receptor type Ab): implicated via orthology, IEA based on Ednra (Rno)
- ngfrb (nerve growth factor receptor b): marker via orthology, IEA based on Ngfr (Rno)
- f5 (coagulation factor V): marker via orthology, IEA based on F5 (Hsa), F5 (Rno)
- ednrbb (endothelin receptor type Bb): implicated via orthology, IEA based on Ednrb (Rno)
